Disease: Pneumococcal Pneumonia
Species: Rattus norvegicus
Database: Rat Genome Database disease ontology annotations
Description: A febrile disease caused by STREPTOCOCCUS PNEUMONIAE.
Identifier: DOID:9002106
Synonyms: Pneumococcal Pneumonias
Parent terms: is a bacterial pneumonia; is a Pneumococcal Infections
Evidence codes: IEP expression pattern; ISO sequence orthology

Genes annotated directly (35):
- Aicda (activation-induced cytidine deaminase): ISO PMID:26456931
- Alox5 (arachidonate 5-lipoxygenase): ISO PMID:20231413
- Btk (Bruton tyrosine kinase): ameliorates, ISO PMID:30646846
- C3 (complement C3): ISO PMID:15972516; ISO PMID:20405 | disease progression, IEP PMID:17956621
- C5 (complement C5): severity, ISO PMID:7814608
- Ccl5 (C-C motif chemokine ligand 5): susceptibility, ISO PMID:16455992
- Cd14 (CD14 molecule): ISO PMID:17185649
- Chi3l1 (chitinase 3 like 1): ISO PMID:10515841
- Crhr1 (corticotropin releasing hormone receptor 1): ISO PMID:21774994
- Crhr2 (corticotropin releasing hormone receptor 2): ISO PMID:21774994
- Crp (C-reactive protein): disease progression, ISO PMID:21281676
- Cxcl1 (C-X-C motif chemokine ligand 1): ISO PMID:20958976
- Cxcl9 (C-X-C motif chemokine ligand 9): ISO PMID:20381636
- Defb5 (defensin beta 5): ISO from CTD PMID:24894820
- Hmox1 (heme oxygenase 1): ISO PMID:17348295
- Hp (haptoglobin): ISO PMID:19396720
- Il15 (interleukin 15): ISO PMID:17611121
- Il15ra (interleukin 15 receptor subunit alpha): ISO PMID:17611121
- Il17a (interleukin 17A): ISO PMID:19995896
- Il18 (interleukin 18): ISO PMID:15770015
- Il6 (interleukin 6): ISO PMID:20643849
- Lep (leptin): ISO PMID:17822444
- Lepr (leptin receptor): ISO PMID:21148797
- Mapk1 (mitogen activated protein kinase 1): ISO from CTD PMID:24894820
- Mapk3 (mitogen activated protein kinase 3): ISO from CTD PMID:24894820
- Masp2 (MBL associated serine protease 2): ISO from CTD PMID:12904520
- Mbl2 (mannose binding lectin 2): ISO PMID:12047967
- Nos2 (nitric oxide synthase 2): ISO PMID:17056580
- Pten (phosphatase and tensin homolog): ameliorates, ISO PMID:20505137
- Sftpd (surfactant protein D): severity, ISO PMID:16255775
- Sirt1 (sirtuin 1): ISO from CTD PMID:24894820
- Sting1 (stimulator of interferon response cGAMP interactor 1): ISO PMID:29263110
- Tlr2 (toll-like receptor 2): ISO PMID:19956717
- Tnf (tumor necrosis factor): ISO PMID:17348295; ISO PMID:9032201
- Trem1 (triggering receptor expressed on myeloid cells 1): ISO PMID:24752755 | ameliorates, ISO PMID:19596984

Shown not to apply (1):
- Mbl2 : no association, ISO PMID:18641104
